# GOBP_MYOTUBE_DIFFERENTIATION_INVOLVED_IN_SKELETAL_MUSCLE_REGENERATION

Organism: Homo sapiens
Source: MSigDB 2026.2.Hs, GO biological process

myotube differentiation involved in skeletal muscle regeneration

Members (5):
CD81, CD9, MYMX, PTGFRN, TMEM182

Exact source: GO:0014908
